Organism: Mus musculus
Source: miEAA, miRPathDB GO Biological process mature

microRNAs (4):
mmu-miR-151-5p mmu-miR-1936 mmu-miR-2861 mmu-miR-697

microRNA set: purine nucleotide metabolic process
